Set: FYN
Organism: Homo sapiens
Source: Harmonizome dataset Hub Proteins Protein-Protein Interactions
Set type: hub protein
Association: protein-hub protein associations from aggregated protein-protein interaction data
Measurement: association by data aggregation
FYN proto-oncogene, Src family tyrosine kinase. This gene is a member of the protein-tyrosine kinase oncogene family. It encodes a membrane-associated tyrosine kinase that has been implicated in the control of cell growth. The protein associates with the p85 subunit of phosphatidylinositol 3-kinase and interacts with the fyn-binding protein. Alternatively spliced transcript variants encoding distinct isoforms exist. [provided by RefSeq, Jul 2008] (NCBI Entrez Gene Database, 2534)
Link: http://www.ncbi.nlm.nih.gov/gene/2534

Genes (409):
ABL1, ABL2, ACP1, ADAM15, ADD2, AGAP2, AIRE, AKAP6, ANXA6, APCS, APOL5, APP, ARHGAP32, ARHGAP33, ARHGEF11, ASAP1, ASAP2, ASB16, ATXN1, BAZ2A, BCAR1, BCL3, BCR, BMP8B, BRCA2,
BRPF3, BTK, C6, CACNA1C, CACNA1F, CASP3, CASP8, CAST, CAV1, CAV2, CAV3, CBL, CBLB, CBLC, CCKBR, CCR10, CD19, CD2, CD226, CD244, CD247, CD2AP, CD300LB, CD300LF, CD36,
CD3D, CD3E, CD3G, CD44, CD48, CD5, CD55, CD79A, CD79B, CDC27, CDH1, CDK1, CDK2, CDK5, CDK6, CDKL5, CELSR3, CENPA, CEP152, CFAP298, CHAF1A, CHN2, CHRNA7, CKAP5, CLIC5,
CLTC, CNN1, CNN3, CNTFR, CNTN1, CNTNAP1, CRK, CRMP1, CSF1R, CSF2RB, CSK, CSMD2, CSNK2A1, CTLA4, CTNNB1, CTNND1, CTNND2, CYP4F2, DAB1, DAB2, DAG1, DCC, DDX41, DKKL1, DLG2,
DLG4, DLGAP1, DLGAP2, DLGAP3, DLGAP4, DLX4, DNASE1L2, DNM3, DOCK1, DOCK3, DOK1, DOK3, DOK4, DUSP15, DYNLL1, DYNLT1, EFNA1, EFNA2, EFNA3, EFNA4, EFNA5, EFS, EPB41L3, EPHA3, EPHA4,
EPHA8, EPHB2, EPHB3, EPS15, ERBB3, EVL, EXTL3, F2RL2, FAM110A, FANCA, FAS, FASLG, FCER1G, FCER2, FCGR2A, FCGR2B, FCGR2C, FGR, FLNA, FLNC, FLOT1, FLOT2, FLT1, FNBP4, FOXF2,
FYB1, FYN, G3BP1, G6PD, GAB2, GAB3, GAB4, GABBR1, GABRG2, GAD1, GAST, GCFC2, GNS, GP1BA, GP6, GPR45, GPR63, GRAP, GRB10, GRB2, GRIA1, GRIN2A, GRIN2B, GSTZ1, GTF2I,
GTF3A, GUCY2D, H3-3A, HCK, HCLS1, HCN2, HCN4, HDAC6, HEXA, HNRNPK, HNRNPR, HOXC8, HRAS, HSP90AA1, HSPA4, HTR6, IGF1R, IL2RB, IL3RA, IL7R, INSR, IRS1, ISG20L2, ITCH, ITGA6,
ITGB3, ITGB4, ITK, ITPR1, ITSN2, JAK2, JUP, KDR, KHDRBS1, KIT, KMT2B, LAT, LCK, LCP2, LDHA, LDHB, LMTK1, LPP, LPXN, LRBA, LTBP2, LYN, MAG, MAP2, MAP4K1,
MAP4K5, MAPK14, MAPT, MAX, MCAM, MED14, MED28, MEPE, MKI67, MOS, MS4A1, MST1R, MTA1, MTA3, MUSK, NBEA, NCAM1, NCK1, NCKAP5, NCKIPSD, NEDD9, NEK8, NELFB, NFASC, NFE2L2,
NFS1, NMT1, NPHS1, NPVF, NR3C1, NR5A1, NTRK2, ORC1, PAG1, PAK2, PAX3, PAX7, PCDH8, PDE4D, PDGFRB, PDIA2, PECAM1, PIK3R1, PIK3R2, PKD1, PLAUR, PLCG1, PLCG2, PLD2, PLXNA1,
PLXNA2, PLXNA3, PLXNA4, POLD1, PPP1R12A, PPP1R3D, PRICKLE3, PRKACA, PRKCD, PRKCE, PRKCH, PRKCQ, PRKCZ, PROM1, PRX, PTK2, PTK2B, PTPN11, PTPN18, PTPN4, PTPN5, PTPN6, PTPRA, PTPRC, PTPRE,
PTPRF, PTPRT, PTPRZ1, PXN, RACK1, RAF1, RAPGEF1, RASA1, RAVER1, RIMS1, RIMS2, RIN3, RP1L1, RPL10, RPP38, RPS6KA3, RRAS, RTN4, RUNX3, S100B, SCARF2, SCN5A, SDC3, SELENON, SEMA7A,
SERPINE1, SERPING1, SF1, SF3B4, SH2B2, SH2D1A, SH3BP2, SH3KBP1, SHANK3, SHC1, SHC2, SHC3, SHC4, SHROOM2, SIGLEC10, SIT1, SKAP1, SKAP2, SLAMF1, SLC24A1, SNCA, SNX12, SNX17, SNX3, SNX8,
SOCS1, SOS1, SOS2, SP1, SPHK1, SPHK2, SPN, SRC, STAT1, STAT3, STK11, SUV39H2, SYK, SYNJ2, TDRD1, TEK, TGFB1I1, TGOLN2, THY1, TMPO, TNFRSF1A, TNK2, TOM1L1, TRAIP, TRAT1,
TRIM39, TRIM69, TRPC6, TRPV4, TSKS, TUBA1A, TUBA1B, TUBA3C, TUBA4A, TULP1, TULP4, TXK, TYK2, TYRO3, TYROBP, UCK2, UNC119, VAV1, VAV2, VCP, VIPAS39, VPS13A, WAS, WASF1, WASF2,
WASL, WIPF1, WNK2, XRCC1, YES1, YTHDC1, YWHAB, ZAP70, ZBTB33
